Organism: Homo sapiens
Source: DisGeNET, all sources
Class: Finding

Score 0.1 to 0.3 (64):
ALPL, BRAF, DCC, DUSP6, TOR1A, FKTN, FGF8, FGFR1, FHL1, GNRH1, GNRHR, HTT, ANOS1, KISS1, LMNA, SMAD4, NOTCH2, OCRL, P4HB, PTPN11, RAF1, REV3L, RNF6, SCN4A, SH3BP2,
SLC2A3, SOX10, SRD5A2, TAC3, TACR3, TGFBR2, TSPYL1, WRN, TP63, HESX1, FGF17, LARGE1, HS6ST1, EIF4A3, SEC24D, DLEC1, SEMA3A, POMT1, PLXND1, AP4E1, FLRT3, SIN3A, NSMF, GMPPB, POMT2,
WWOX, IL17RD, POMGNT1, CHD7, WDR11, PROK2, FKRP, SPRY4, KISS1R, NLRP3, PROKR2, B3GALNT2, CCDC141, FEZF1

Disease: Abnormality of the voice
UMLS: C4021776
